# ALPHA-NAPHTHOFLAVONE

Organism: Homo sapiens
Source: Probes & Drugs

Targets (34):
- ABCB1 (ATP binding cassette subfamily B member 1): cellular pActivity 4.61
- ABCC1 (ATP binding cassette subfamily C member 1 (ABCC1 blood group)): cellular pActivity 4.95
- ABCG2 (ATP binding cassette subfamily G member 2 (JR blood group)): cellular pActivity 5.86
- ADORA1 (adenosine A1 receptor): biochemical pActivity 6.11; cellular pActivity 6.06
- ADORA2A (adenosine A2a receptor): biochemical pActivity 5.88
- AHR (aryl hydrocarbon receptor): biochemical pActivity 7.6
- ALDH1A1 (aldehyde dehydrogenase 1 family member A1): biochemical pActivity 4.5
- CEL (carboxyl ester lipase): biochemical pActivity 7.32
- CYP19A1 (cytochrome P450 family 19 subfamily A member 1): inhibitor; biochemical pActivity 6.73
- CYP1A1 (cytochrome P450 family 1 subfamily A member 1): biochemical pActivity 7.26; cellular pActivity 5.91
- CYP1A2 (cytochrome P450 family 1 subfamily A member 2): biochemical pActivity 7.52; cellular pActivity 6.88
- CYP1B1 (cytochrome P450 family 1 subfamily B member 1): biochemical pActivity 8.23; cellular pActivity 6.2
- CYP2B6 (cytochrome P450 family 2 subfamily B member 6): biochemical pActivity 4.89
- CYP2C19 (cytochrome P450 family 2 subfamily C member 19): biochemical pActivity 5.7
- CYP2C9 (cytochrome P450 family 2 subfamily C member 9): biochemical pActivity 5.1
- CYP2D6 (cytochrome P450 family 2 subfamily D member 6 (gene/pseudogene)): biochemical pActivity 4.9
- CYP3A4 (cytochrome P450 family 3 subfamily A member 4): biochemical pActivity 4.9
- CYP3A6: biochemical pActivity 4.1
- FFP: biochemical pActivity 4.35
- HPGD (15-hydroxyprostaglandin dehydrogenase): biochemical pActivity 4.85
- HSD17B10 (hydroxysteroid 17-beta dehydrogenase 10): biochemical pActivity 4.45
- KDM4E (lysine demethylase 4E): biochemical pActivity 4.45
- LEF: biochemical pActivity 4.6
- MAPK1 (mitogen-activated protein kinase 1): biochemical pActivity 4.5
- MAPT (microtubule associated protein tau): biochemical pActivity 4.72
- PDE5A (phosphodiesterase 5A): cellular pActivity 5.64
- PRKDC (protein kinase, DNA-activated, catalytic subunit): inhibitor; cellular pActivity 5.3
- TACR2 (tachykinin receptor 2): cellular pActivity 5.47
- TBXAS1 (thromboxane A synthase 1): cellular pActivity 5.17
- TP53 (tumor protein p53): biochemical pActivity 4.5
- TSHR (thyroid stimulating hormone receptor): biochemical pActivity 4.5
- UGT1A1 (UDP glucuronosyltransferase family 1 member A1): biochemical pActivity 4.42
- UGT1A4 (UDP glucuronosyltransferase family 1 member A4): biochemical pActivity 4.64
- UGT1A6 (UDP glucuronosyltransferase family 1 member A6): biochemical pActivity 4.17
